Abnormal serum interleukin level
Homo sapiens, DisGeNET, all sources

UMLS: C4280772
Class: Finding

Score 0.1 to 0.3 (6):
FAS FASLG CASP10 SP110 PRKCD RASGRP1
